Gene list: PMC5987482-12864 2018 4810 MOESM6 ESM.xlsx-comb Risk up-Table S6 Haplotype Specific Gene Enrichment Analyses Based On Re-Extracted DEGs Of The CCHCR1 Cell Lines Combined Risk Upregulated
Species: Homo sapiens
Database: Enrichr library Rummagene signatures
Study: PMC5987482
Set type: gene sets mined from supplementary tables of open-access papers
Resource: https://rummagene.com/

Labelled up (1101):
GALNT16, LAT, ANKS1B, PF4, CNIH3, BLOC1S2, LIN7A, KLB, NBL1, TUBGCP2, KLHL4, TRIAP1, CYP4V2, NWD1, SPX, ROGDI, LIN52, ARG2, GAS2L3, PSMD3, SSX7, DHRS2, TMEM236, MED25, SH3BP5L,
LRP1, KRT6C, PACRG, METTL1, EPHA5, PSMB10, CCDC134, COQ2, TFEB, MGLL, ZNF696, PROK2, ALKBH7, MLST8, DSEL, TNFSF15, CCDC7, DUSP8, HLA-DMB, VSIG1, RFPL4A, PEX2, CHRM3, TNFAIP3, VWDE,
DDX49, LILRA4, UBIAD1, SPHK2, SCG3, ABTB2, SLIRP, DCAF5, RSL24D1, VN1R2, SIDT1, FOXI3, SERPINI1, FAM151B, CBS, MVP, CPLANE2, MTFP1, SULT1A3, CENPM, IMP4, TBX1, SDCBP2, RPL36AL, DSG1,
UEVLD, CASKIN1, TNIP3, PLA2G15, TMCC2, RFPL3, CCHCR1, ZNF827, RAPGEFL1, DUSP7, DNAAF3, ALS2CL, CCDC17, TNIP2, MED15, HLA-DQA2, EGLN3, MRPL2, OVGP1, TDRD6, MVK, ZBTB17, EXOSC5, NAGS, OSBPL7,
NAT1, PRKAB1, COL16A1, FAM131B, PELI3, CTSO, ADRB2, EIF2S1, PAK5, BOD1, OXNAD1, CDC42BPB, SULT1A1, ACVR1, CHCHD10, ARHGAP22, ZDHHC14, COMMD10, ADORA2A, ZNF668, CCDC86, CLK1, FCRL2, SLC8A1, POU5F1B,
COTL1, REEP6, RAD9A, TNNI3K, EAF2, CRABP1, SERP1, CACNA2D1, CHAC2, GADD45B, NXT1, EOMES, MRPL35, PPP1R13B, ATPSCKMT, SNX15, RIMBP3, TGFBRAP1, FCRL1, MFSD2A, LRRN4CL, ACTC1, SSX8P, ABHD18, VIPAS39,
KLHL29, SLC43A2, SERHL2, SKIC2, IRF3, SMN2, PAPOLB, CLEC4C, RPS19BP1, MIPOL1, IL17RC, WDR74, EIF1AX, INPP5D, GSTT2, HYDIN, LDB3, RSPH1, G0S2, CINP, A1BG, CCDC71, TRNT1, SSR3, EMILIN2,
GALNT5, LRRC73, RAB26, LRFN3, FAHD2B, ZBBX, EIF1AY, ADAP1, CEBPB, ZNRD2, PLD2, HHIP, CASP14, SNAP25, PLEKHO1, KRT6A, HDAC10, NDUFAF3, PFN4, MFAP3L, XRRA1, ERF, BAG2, CRISPLD2, NIP7,
ZNF444, LRRC37A3, ETV3, CITED1, NAPRT, SH2B1, SIK1, EIF2A, CC2D2B, SLC22A17, ERN1, LILRA3, SOX12, DPYD, TUBGCP4, ZNF414, DDX41, VN1R3, ZBTB16, RORB, SPC24, CPNE9, PCBP4, UTS2B, NEK8,
NME2P1, IYD, ANKRD34B, RETSAT, IKZF2, HAL, RPS4X, TAF13, SNTB1, TAGLN, PLCXD3, ZNF169, B3GNT4, RAET1G, LRRC27, NOX4, SYT16, GAMT, ZBTB46, TRIM62, CDR2L, MAGOH, AMDHD2, NDRG1, PWWP3B,
SPSB4, CACNB4, NKAIN1, DHODH, BRIX1, TMED7-TICAM2, THEM5, NFKBIZ, SSX4B, RPS27L, MYH3, KMT5C, DPF2, CCDC62, PDX1, RASGRF2, EFCAB10, SULT1A2, DGAT1, LRCH4, POC1B-GALNT4, LFNG, CD44, SGK3, CYP1A1,
FST, GDF6, HMGN5, TACSTD2, RPL36A, PADI3, DNAH14, ASPRV1, FOXD2, TCN2, H2BC13, HAX1, STAR, LILRB1, PPP1R42, SYT1, AIPL1, ABHD17A, MAN2A1, CCDC74A, SLC26A4, GPR176, DLX1, PDF, TRIM29,
ODAD3, BRME1, FKBP8, NAGPA, SLC7A5, DUSP28, INHBB, NME1-NME2, ECI1, DCAF6, LAMC3, RCC1, TLR6, SIN3B, FIBIN, NIFK, EGF, NKD1, FBXL16, SERHL, AXIN1, FAM227B, S100A7A, TXK, FABP5P3,
SERPINE1, ATP5MC1, BOP1, SLC13A4, NKX3-2, EMC9, PDIA5, VSNL1, BCAR3, RPUSD4, AKR1D1, NUPR1, ST8SIA4, MICOS10-NBL1, TVP23A, PSTK, GEMIN2, SLC9A9, KANK4, FARSB, AKR1B1, TNFRSF12A, TINAGL1, EFNA3, LDHB,
MRPL10, PRKD1, BAIAP2, CHODL, MRPL22, BOD1L2, PRDX1, PDSS2, PADI2, METRNL, TBKBP1, SCNM1, SLC25A34, EPS8L1, UBALD1, CNOT3, ANKDD1A, CENPK, SLC6A20, TRIM72, ZNF836, GCC1, DCAF8L1, VPS4A, PRPF31,
CNIH1, GFER, ZNF777, GSTT2B, KLHL28, ZRANB3, PUSL1, NES, SUB1, DENND3, VPS33A, FPGT, LRRC46, TNFSF9, FTL, ZNF408, NSMCE2, RABEP2, PLCB3, CNGB1, ZNF665, SMOX, KLF16, SESN3, NPM3,
BDNF, EXT1, MEGF11, LILRA2, MINK1, TMED7, SLC25A28, PRR23C, EDNRA, COL13A1, TENT5C, CYB561D1, TMEM167A, SPON1, SLC75A1, ZNF282, OMA1, EEF2KMT, MRPL40, GHR, AGO3, FBXL12, ACOT11, RFXANK, NRG4,
RNF19B, SYPL2, TRMT61A, PDCD11, BCLAF3, PPP1R2B, EPHA3, NME1, PCOLCE, PPP1R2, ARHGEF25, LRRC37A, ZP3, ZNF420, NGDN, ZSCAN5C, CD52, NUAK2, SSX1, CHDH, SOX7, SSX3, FAM156B, CUX2, ATRIP,
CRTAM, DCAF8L2, PCDH11Y, FABP5, GPX8, FGL2, SLC14A1, RANBP3, GFRA2, RAB42, PCK2, MRPL13, GTF2H2C, MC2R, RHOJ, RFPL2, TLL2, PSMB6, SLC12A3, DEF6, USP43, F3, HDAC4, ENTPD1, SYP,
HSPA1L, ATP6V1E2, MRPS27, OR11A1, OLIG2, TMEM186, MTHFD2L, ITPKA, RRS1, PPP4R4, NPAS3, MAP2K5, SIX1, CCDC85A, XYLB, CACNA1H, CACNA2D2, PRR23B, ATG4D, SSX5, SLC30A8, RSPO2, ZNF526, FPGT-TNNI3K, SDHAF3,
CLMP, AFMID, NALF2, SLC7A6OS, HSCB, FAM124A, MAB21L1, GBA1, E4F1, B3GNT3, TIPIN, TMEM171, SPTSSA, AP4B1, GSDMD, FAM86B2, TOX, SH3PXD2B, PPP1R14D, ESR2, RPP40, SLC5A2, DDX1, KIAA0825, DSG3,
ZNF488, ZNF852, SLC2A4, GJD4, GALNT4, STXBP5L, CD36, TRMT2A, CDH7, BEGAIN, MACROD2, TRIM47, HDGFL2, SPRING1, GLB1L, FAM149B1, LHFPL5, BSN, SERPINB4, ZG16, RANBP10, ANXA8L1, PTRH2, LRP5, PGR,
RRP15, PTGER3, BARX2, ADK, CABP4, ALDH3B1, ARMC10, XYLT1, MYO1E, PRKY, SEC14L4, NUDCD1, STK10, RBM12, ZNF841, RPF2, EPPK1, SERPINB2, KCNJ14, PRMT9, SHISA2, ABCB9, HLA-DQA1, IL1A, ALX4,
GPD1, TSEN15, PITPNC1, GIGYF1, PPID, SAMD15, CHCHD7, PNPT1, B3GAT1, PCDH11X, AHDC1, TMEM150A, EHD3, VAMP1, IFI27L1, KLK10, ATE1, TGDS, LRRC37B, LY6G6D, ANXA8, SMYD3, DYNLL2, LAT2, LYPLAL1,
S100A7, CHAC1, SSX6P, PRKX, BDKRB2, ZNF622, RFX1, STEAP1B, GABRA5, ZFHX2, ENPEP, E2F8, ENPP6, TLCD4, KCNB2, DNLZ, SPDYE4, CTH, STEAP1, LRRC45, PALMD, SSX2B, PCDH10, PDCD2L, PVALB,
PLXNC1, ASL, RAB30, SLC15A2, ABCC2, UQCC4, MRPL34, BCAT2, SLC25A19, HELB, ASAH2, TTBK2, GALNT13, CDC123, ABCG1, LRRC36, TMEM59L, NOPCHAP1, MRGPRX2, SUGT1, ATP2A1, ZBTB37, DDI2, EPHB1, CALCA,
SEC14L5, ARSB, ITPA, SLC39A1, TRAF1, IFI27, KIF5A, MME, H2AC7, TCHP, PDE3A, TMPPE, LILRB2, FOSL1, CMSS1, S100A4, MBNL3, PLD6, PLA2G4C, BRAF, FBXO22, PLA2G2D, GPR37L1, HEATR5B, FLNB,
GPR153, HTRA4, ZKSCAN7, TMEM100, KRTAP19-3, PLA2G4A, SLC45A3, FBXL22, CFAP69, NHERF2, MDH1B, INTU, WDR41, GLIPR1, TMEM106A, AVL9, ODAD4, ZFYVE28, EPB41L4A, IGSF1, IFI27L2, ABHD8, CNTNAP4, CARMIL2, SLC35D4,
RAB39A, FUT9, XBP1, PTPN23, FAM120C, GALNT18, GPC2, WT1, TEC, ARSJ, EPN3, LGALS7, TMED8, LILRA1, LMOD1, SSX9P, RFPL4AL1, CHORDC1, PLCXD2, SEMA6D, TMEM266, CCL27, TIPE3, COL1A1, PES1,
ZBTB48, INSM1, FRS3, NAP1L2, HCAR1, SNX33, WDPCP, UBLCP1, ABCB5, ZNF429, TSHZ2, SEMA7A, GLS2, NELL2, PDHA2, DDX47, EIF3H, SZT2, RAD51B, UTP15, CNTNAP1, SSX2, LRRC2, TMEM145, EPHA6,
VRK2, NECAB3, DCAF13, SPRYD7, CCT5, ABCD2, GALK2, ST3GAL4, SCAMP1, ZNF551, CAPNS2, SULT1A4, DNAAF6, ACTG2, KLF10, COL9A2, CLNS1A, MORN1, HCN3, CCND1, ZSCAN5A, PLA2G10, BOLA1, EEF1AKMT1, ZNF18,
KCNMA1, ATP6V0D2, IMPDH2, PLPP1, INHBE, ZNF251, FAM171A2, MCM5, TSPAN2, SSX4, GRB14, PRORP, GTF2H2C_2, IKZF5, PPP1R2P1, PSMA6, RHEBL1, ADAM33, THSD1, IL4R, CXCL17, PRDM16, FAM184B, IRGM, KCNH6,
MTHFD2, MAP1S, SLC25A29, FNTA, ERH, ZNF454, CORO7, SNCG, RAVER1, SPNS1, SLC24A2, MAP1LC3B, SRA1, NEGR1, STC2, CYRIB, TTC27, DTX4, CNTN1, GTF2H2, ITGB1BP2, PKNOX2, S100A7P3, IFITM3, VEGFB,
ZNF879, HOMER3, RFPL1, IQCH, SPRR1B, GLI1, TM6SF1, ZNF219, FAHD2A, KCNQ2, CNNM4, FOS, PLIN5, LRP2BP, ZBTB12, CTF1, TIGD2, CYCS, KAT5, KHDRBS3, TNFAIP8, REEP5, DAGLA, NECTIN4, NCKAP5,
BTF3, GZF1, CAMKK1, NR1H4, NCOA2, CPS1, TIGD5, FBXL19, RCN3, ZNF136, EMP1, SALL3, CALHM6, ADCK1, DDIAS, SLC1A2, TATDN1, RIMBP3B, PRR23A, TDO2, HMOX1, SERPINB7, BRSK1, SERPINB3, PRKCD,
ROR1, IL2RA, RIOK2, PIK3AP1, SLC4A7, TLN2, LTB4R, CD3G, ZNF267, FHIP2B, LGALS4, MRPL23, NR2F1, PALM2AKAP2, ITGAL, UBE2D2, WNK4, RPS10, TEDC1, EIF3I, TNS2, SRM, SYDE2, ITGB4, POU5F1,
DPF1, FAM110A, PTGFR, TM4SF1, RAD52, SEMA6C, SLC24A4, APLF, DEPTOR, NFKB1, UNC79, SOSTDC1, PAICS, METTL15P1, FCGBP, BANP, TMEM62, SRXN1, MAP1LC3B2, PLLP, CR1L, PTAFR, TNIK, MCAT, ZNF7,
ATF7IP2, KLF7, TRPV2, ANKK1, NAP1L3, CCDC74B, SCN1B, TNFSF12-TNFSF13, ZNF347, ZC3H12B, SMIM3, DRC2, PF4V1, PPP1R1A, MRPL1, TUBA4A, BIN1, PACRGL, P2RX7, AMBRA1, ESRRG, CR1, KCNK2, LRRC37A2, PTCH2,
PRAG1, OSGEP, CRYZ, NMUR1, NAT2, PLPP5, PRKAG2, TRIM34, DAPK3, HLF, MCIDAS, BBS12, LHFPL6, ROBO2, GDPD1, RPL37, LRRN1, SNN, PTPRB, APRT, MRPS23, CERS1, FABP6, KRT13, PDE6A,
SLC27A5, GAR1, DGKQ, ACTA1, TMEM191C, CELF4, ZNF317, HECTD3, RIMBP3C, FASTKD1, QRICH2, RGS16, ETV4, DUS2, CAMKK2, ZNF160, ABHD14A, ERN2, POLR3B, ERCC8, PPM1J, ADSL, SOX5, DNAAF2, WDR27,
GREM2, NPPC, KRT6B, HTR3B, MAPKAPK3, SPINK6, FAM168A, HLA-DOA, SFRP5, IAPP, EREG, WDR73, LZTS1, LILRB5, STAMBPL1, MAP1A, PAQR4, FAM86B1, ZSCAN5DP, TMEM191B, TNFSF12, TRAIP, RBM3, GDA, NPM1,
OXCT1, TBX3, RAET1E, ELP4, MAGIX, SELL, RBFA, CEP170B, AP5Z1, NOP9, MBLAC1, SH2D5, EIF2D, FAM156A, CLK4, SCN2B, LILRA6, RAET1L, SPATA24, PLCB4, ATP8B2, TNR, DOHH, SLC44A4, VDR,
BNIPL, SPAG17, PPP1R3F, ZNF335, NME2, PANX1, ITGB5, CLCN4, SELENOM, DPP6, GLB1L3, HYAL4, DOCK6, SMN1, SH3RF2, SF3A3, ZNF865, COG8, TPPP, HSD3B7, BTNL9, RPS6KA4, SLC43A1, LGALS7B, ZSCAN20,
IL1R1, PLCL1, FLYWCH2, WDR46, NOL11, TNFAIP2, THEM6, TOP1MT, FBXL6, C8orf44-SGK3, PRDM14, TTC1, TTL, SIX5, IFITM1, METTL15, SYNPO2L, NDST1, ZSCAN5B, SGF29, SH3PXD2A, MRGPRX3, CCDC85B, CMPK2, SNU13,
DRC3
